Organism: Homo sapiens
Source: MSigDB 2026.2.Hs, GO biological process

Members (6):
AANAT, NAA11, NAA20, NAA50, NAA60, NAA80

Gene set: GOBP_N_TERMINAL_PROTEIN_AMINO_ACID_ACETYLATION
N-terminal protein amino acid acetylation
Exact source: GO:0006474
